Gene set: 15604281-Table1
Species: Homo sapiens
Database: Harmonizome dataset GeneSigDB Published Gene Signatures
Study: PMID:15604281
Link: http://genesigdb.org/genesigdb/signaturedetail.jsp?signatureId=15604281-Table1
Set type: PubMedID
Association: gene-PubMedID associations by PubMedID of publication reporting gene signature
Measurement: association by data aggregation

Genes (21):
ACTR1B, BCL6, CEBPB, CTBS, CXCL8, DAG1, DDIT3, DUSP5, EIF5, GADD45A, GFPT1, IL6, KYNU, MCM7, PCLAF, PGGT1B, SLC3A2, SOD2, SPHK1, STC2, TOP1
